microRNA set: negative regulation of blood vessel endothelial cell differentiation (GO:0110059)
Species: Homo sapiens
Database: miEAA, GO Annotations mature

microRNAs (1):
hsa-miR-10a-3p
